phosphatidylinositol-4,5-bisphosphate binding
Mus musculus, Gene Ontology annotations

Binding to phosphatidylinositol-4,5-bisphosphate, a derivative of phosphatidylinositol in which the inositol ring is phosphorylated at the 4' and 5' positions.

Identifier: GO:0005546
Synonyms: 1-phosphatidyl-1D-myo-inositol 4,5-bisphosphate binding; phosphatidylinositol 4,5-bisphosphate binding; PtdIns(4,5)P2 binding
Parent terms: is a phosphatidylinositol phosphate binding; is a phosphatidylinositol bisphosphate binding
Aspect: molecular function
Evidence codes: IBA biological aspect of ancestor; IDA direct assay; IEA electronic annotation; IMP mutant phenotype; ISO sequence orthology; ISS sequence or structural similarity; NAS non-traceable author statement

Genes annotated directly (29):
- Snx21 (sorting nexin family member 21): enables, IDA PMID:25882846; IEA
- Rag2 (recombination activating gene 2): enables, IDA PMID:15964836
- Fcho2 (FCH domain only 2): enables, IDA PMID:20448150
- Ttpa (tocopherol (alpha) transfer protein): enables, IDA PMID:23599266
- Syt5 (synaptotagmin V): enables, IDA (has input calcium(2+); part of regulation of calcium ion-dependent exocytosis) PMID:12860971
- Frmpd4 (FERM and PDZ domain containing 4): enables, IBA; ISO
- Mapkap1 (mitogen-activated protein kinase associated protein 1): enables, IBA; IEA; ISO
- Twf1 (twinfilin actin binding protein 1): enables, IDA PMID:12807912; IEA
- Gramd2a (GRAM domain containing 2A): enables, ISS; IBA; IEA; ISO
- Pla2g4e (phospholipase A2, group IVE): enables, IDA PMID:24413173
- Mtss2 (MTSS I-BAR domain containing 2): enables, IDA PMID:18413296
- Exoc7 (exocyst complex component 7): enables, IEA
- Syt7 (synaptotagmin VII): enables, IDA (has input calcium(2+); part of regulation of calcium ion-dependent exocytosis) PMID:12860971; IDA PMID:12860971; IDA PMID:25860611
- Sh3pxd2a (SH3 and PX domains 2A): enables, IMP PMID:12615925
- Myo1g (myosin IG): enables, IDA PMID:23038771
- Syt9 (synaptotagmin IX): enables, IDA (has input calcium(2+); part of regulation of calcium ion-dependent exocytosis) PMID:12860971
- Plekha4 (pleckstrin homology domain containing A4): enables, IBA; ISO
- Trpm3 (transient receptor potential cation channel, subfamily M, member 3): enables, IDA PMID:36283409
- Syt10 (synaptotagmin X): enables, IDA (has input calcium(2+); part of regulation of calcium ion-dependent exocytosis) PMID:12860971
- Twf2 (twinfilin actin binding protein 2): enables, IDA PMID:12807912; IEA
- Rs1 (retinoschisis (X-linked, juvenile) 1 (human)): enables, IDA PMID:17325137
- Vil1 (villin 1): enables, ISS; IBA; IEA; ISO
- Sestd1 (SEC14 and spectrin domains 1): enables, IBA; IEA; ISO
- Snx20 (sorting nexin 20): enables, IDA PMID:25882846; IEA
- Picalm (phosphatidylinositol binding clathrin assembly protein): enables, IBA; ISO
- Gsdmd (gasdermin D): enables, IDA PMID:27383986; IBA; ISO
- Tirap (toll-interleukin 1 receptor (TIR) domain-containing adaptor protein): enables, IDA PMID:16751103
- Asap1 (ArfGAP with SH3 domain, ankyrin repeat and PH domain1): enables, IDA PMID:10734117
- Dab2 (disabled 2, mitogen-responsive phosphoprotein): enables, IDA PMID:12826668

Genes annotated directly: enables, ISS; ISO (7):
- Adap2 (ArfGAP with dual PH domains 2)
- Dnm1 (dynamin 1)
- Dnm2 (dynamin 2)
- Myo1b (myosin IB)
- Pard3 (par-3 family cell polarity regulator)
- Rph3a (rabphilin 3A)
- Tulp1 (TUB like protein 1)

Genes annotated directly: enables, ISS; ISO; IEA (4):
- Kcnj1 (potassium inwardly-rectifying channel, subfamily J, member 1)
- Kcnj2 (potassium inwardly-rectifying channel, subfamily J, member 2)
- Kcnj3 (potassium inwardly-rectifying channel, subfamily J, member 3)
- Plcd1 (phospholipase C, delta 1)

Genes annotated directly: enables, ISO (14):
- Anxa8 (annexin A8)
- Apba1 (amyloid beta precursor protein binding family A member 1)
- Cadps (Ca2+-dependent secretion activator)
- Defb3 (defensin beta 3)
- Defb4 (defensin beta 4)
- Defb5 (defensin beta 5)
- Defb6 (defensin beta 6)
- Defb7 (defensin beta 7)
- Defb8 (defensin beta 8)
- Fzd7 (frizzled class receptor 7)
- Snx18 (sorting nexin 18)
- Syt3 (synaptotagmin III)
- Sytl2 (synaptotagmin-like 2)
- Washc2 (WASH complex subunit 2)

Genes annotated directly: enables, ISS; IEA; ISO (14):
- Alox15 (arachidonate 15-lipoxygenase)
- Amer1 (APC membrane recruitment 1)
- Amer2 (APC membrane recruitment 2)
- Cgas (cyclic GMP-AMP synthase)
- Gsdme (gasdermin E)
- Jph2 (junctophilin 2)
- Kcnq1 (potassium voltage-gated channel, subfamily Q, member 1)
- Krit1 (KRIT1, ankyrin repeat containing)
- Mark1 (MAP/microtubule affinity regulating kinase 1)
- Obscn (obscurin, cytoskeletal calmodulin and titin-interacting RhoGEF)
- Osbpl2 (oxysterol binding protein-like 2)
- Phlda3 (pleckstrin homology like domain, family A, member 3)
- Plcb1 (phospholipase C, beta 1)
- Sdcbp2 (syndecan binding protein (syntenin) 2)

Genes annotated directly: enables, IBA (18):
Avil Flii Fchsd1 Scin Gsdmc4 Gsn Gsdma Capg Svil Vill Gsdmc Gsdma3 Fchsd2 Gsdma2 Exoc1 Snap91 Gsdmc2 Gsdmc3

Genes annotated directly: enables, IEA; ISO (8):
- Actn2 (actinin alpha 2)
- Commd1 (COMM domain containing 1)
- Hip1r (huntingtin interacting protein 1 related)
- Ldlrap1 (low density lipoprotein receptor adaptor protein 1)
- Pfn2 (profilin 2)
- Plcz1 (phospholipase C, zeta 1)
- Rab35 (RAB35, member RAS oncogene family)
- Sdcbp (syndecan binding protein)

Genes annotated directly: enables, ISO; IEA (5):
- Hcn1 (hyperpolarization activated cyclic nucleotide gated potassium channel 1)
- Pfn1 (profilin 1)
- Syt1 (synaptotagmin I)
- Anxa2 (annexin A2)
- Chmp3 (charged multivesicular body protein 3)

Complexes and other annotated entities (33):
- Neuron-specific SWI/SNF ATP-dependent chromatin remodeling complex, ARID1A-SMARCA4 variant: enables, NAS PMID:11880634
- SWI/SNF ATP-dependent chromatin remodeling complex, ACTL6B-ARID1A-SMARCA2 variant: enables, NAS PMID:11880634
- Exocyst, Exoc6 variant: enables, NAS PMID:22420621
- Muscle cell-specific SWI/SNF ATP-dependent chromatin remodeling complex, ACTL6A-ARID1A-SMARCA4 variant: enables, NAS PMID:11880634
- Brain-specific SWI/SNF ATP-dependent chromatin remodeling complex, ARID1A-SMARCA4 variant: enables, NAS PMID:11880634
- Brain-specific SWI/SNF ATP-dependent chromatin remodeling complex, ARID1B-SMARCA4 variant: enables, NAS PMID:11880634
- SWI/SNF ATP-dependent chromatin remodeling complex, ACTL6A-ARID1A-SMARCA2 variant: enables, NAS PMID:11880634
- Neuron-specific SWI/SNF ATP-dependent chromatin remodeling complex, ARID1B-SMARCA4 variant: enables, NAS PMID:11880634
- Neuron-specific SWI/SNF ATP-dependent chromatin remodeling complex, ARID1B-SMARCA2 variant: enables, NAS PMID:11880634
- SWI/SNF ATP-dependent chromatin remodeling complex, ACTL6A-ARID1A-SMARCA4 variant: enables, NAS PMID:11880634
- SWI/SNF ATP-dependent chromatin remodeling complex, ACTL6B-ARID1B-SMARCA4 variant: enables, NAS PMID:11880634
- Neural progenitor-specific SWI/SNF ATP-dependent chromatin remodeling complex, ARID1B-SMARCA4 variant: enables, NAS PMID:11880634
- Neural progenitor-specific SWI/SNF ATP-dependent chromatin remodeling complex, ARID1B-SMARCA2 variant: enables, NAS PMID:11880634
- Muscle cell-specific SWI/SNF ATP-dependent chromatin remodeling complex, ACTL6B-ARID1B-SMARCA4 variant: enables, NAS PMID:11880634
- Muscle cell-specific SWI/SNF ATP-dependent chromatin remodeling complex, ACTL6B-ARID1A-SMARCA2 variant: enables, NAS PMID:11880634
- Brain-specific SWI/SNF ATP-dependent chromatin remodeling complex, ARID1B-SMARCA2 variant: enables, NAS PMID:11880634
- Neural progenitor-specific SWI/SNF ATP-dependent chromatin remodeling complex, ARID1A-SMARCA4 variant: enables, NAS PMID:11880634
- Brain-specific SWI/SNF ATP-dependent chromatin remodeling complex, ARID1A-SMARCA2 variant: enables, NAS PMID:11880634
- Polybromo-associated SWI/SNF ATP-dependent chromatin remodeling complex, ACTL6A variant: enables, NAS PMID:11880634
- Muscle cell-specific SWI/SNF ATP-dependent chromatin remodeling complex, ACTL6A-ARID1A-SMARCA2 variant: enables, NAS PMID:11880634
- Neuron-specific SWI/SNF ATP-dependent chromatin remodeling complex, ARID1A-SMARCA2 variant: enables, NAS PMID:11880634
- SWI/SNF ATP-dependent chromatin remodeling complex, ACTL6B-ARID1A-SMARCA4 variant: enables, NAS PMID:11880634
- SWI/SNF ATP-dependent chromatin remodeling complex, ACTL6A-ARID1B-SMARCA2 variant: enables, NAS PMID:11880634
- Muscle cell-specific SWI/SNF ATP-dependent chromatin remodeling complex, ACTL6B-ARID1B-SMARCA2 variant: enables, NAS PMID:11880634
- Neural progenitor-specific SWI/SNF ATP-dependent chromatin remodeling complex, ARID1A-SMARCA2 variant: enables, NAS PMID:11880634
- Muscle cell-specific SWI/SNF ATP-dependent chromatin remodeling complex, ACTL6A-ARID1B-SMARCA2 variant: enables, NAS PMID:11880634
- Muscle cell-specific SWI/SNF ATP-dependent chromatin remodeling complex, ACTL6B-ARID1A-SMARCA4 variant: enables, NAS PMID:11880634
- Exocyst, Exoc6b variant: enables, NAS PMID:22420621
- SWI/SNF ATP-dependent chromatin remodeling complex, ACTL6A-ARID1B-SMARCA4 variant: enables, NAS PMID:11880634
- SWI/SNF ATP-dependent chromatin remodeling complex, ACTL6B-ARID1B-SMARCA2 variant: enables, NAS PMID:11880634
- Embryonic stem cell-specific SWI/SNF ATP-dependent chromatin remodeling complex: enables, NAS PMID:11880634
- Polybromo-associated SWI/SNF ATP-dependent chromatin remodeling complex, ACTL6B variant: enables, NAS PMID:11880634
- Muscle cell-specific SWI/SNF ATP-dependent chromatin remodeling complex, ACTL6A-ARID1B-SMARCA4 variant: enables, NAS PMID:11880634
